Organism: Mus musculus
Source: Gene Ontology annotations
Aspect: biological process
Evidence codes: IBA biological aspect of ancestor; IMP mutant phenotype

Genes annotated directly (1):
- Synm (synemin, intermediate filament protein): acts upstream of or within, IMP PMID:25567810 | involved in, IBA

GO term: fast-twitch skeletal muscle fiber contraction
A process in which force is generated within fast-twitch skeletal muscle tissue, resulting in a change in muscle geometry. Force generation involves a chemo-mechanical energy conversion step that is carried out by the actin/myosin complex activity, which generates force through ATP hydrolysis. The fast-twitch skeletal muscle is characterized by fast time parameters, high force development and fatiguability.
Identifier: GO:0031443
Synonyms: fast-twitch skeletal fiber contraction; fast-twitch skeletal fibre contraction; fast-twitch skeletal muscle fibre contraction; fast-twitch skeletal myofiber contraction; fast-twitch skeletal myofibre contraction
Parent terms: is a twitch skeletal muscle contraction
